lineage NB5-1 interneuron
Drosophila melanogaster, Alliance of Genome Resources curated wild-type expression

Any interneuron (FBbt:00005125) that develops from some neuroblast NB5-1 (FBbt:00001424).

Identifier: FBbt:00001495
Parent terms: is a NB5-1 lineage neuron; is a primary interneuron

Genes expressed here (1):
- vg (vestigial): (embryonic stage 17, immunohistochemistry) PMID:18697219; (embryonic stage 15, immunohistochemistry) PMID:18697219; 1 more
